Organism: Homo sapiens
Source: Gene Ontology annotations
Aspect: cellular component
Evidence codes: IBA biological aspect of ancestor; IDA direct assay; IEA electronic annotation

Genes annotated directly (5):
- RNF20 (ring finger protein 20): part of, IDA PMID:19410543; IBA; IEA
- RNF40 (ring finger protein 40): part of, IDA PMID:19410543; IBA; IEA
- UBE2A (ubiquitin conjugating enzyme E2 A): part of, IDA PMID:19410543; IBA; IEA
- UBE2B (ubiquitin conjugating enzyme E2 B): part of, IDA PMID:19410543; IBA; IEA
- UBE2U (ubiquitin conjugating enzyme E2 U): part of, IBA

GO term: HULC complex
A ubiquitin ligase complex that contains two RING finger proteins, which have ubiquitin ligase activity, in addition to a protein with ubiquitin-conjugating enzyme activity; catalyzes the ubiquitination of histone H2B at lysine 119 (or the equivalent residue). In Schizosaccharomyces the subunits are Rhp6, Shf1, Brl2/Rfp1 and Brl1/Rfp2.
Identifier: GO:0033503
Parent terms: is a ubiquitin ligase complex; is a ubiquitin conjugating enzyme complex; part of chromatin
